Gene list: Charcot-Marie-Tooth Disease
Species: Homo sapiens
Database: Enrichr library GeDiPNet 2023
Set type: genes associated with a disease
Resource: http://gedipnet.bicnirrh.res.in/

Genes (68):
- AARS1 (alanyl-tRNA synthetase 1)
- ARHGEF10 (Rho guanine nucleotide exchange factor 10)
- ATP1A1 (ATPase Na+/K+ transporting subunit alpha 1)
- ATP1A1-AS1 (ATP1A1 antisense RNA 1)
- BAG3 (BAG cochaperone 3)
- COX6A1 (cytochrome c oxidase subunit 6A1)
- CTDP1 (CTD phosphatase 1)
- DES (desmin)
- DGAT2 (diacylglycerol O-acyltransferase 2)
- DHTKD1 (dehydrogenase E1 and transketolase domain containing 1)
- DNAJB2 (DnaJ heat shock protein family (Hsp40) member B2)
- DNM2 (dynamin 2)
- DYNC1H1 (dynein cytoplasmic 1 heavy chain 1)
- FGD4 (FYVE, RhoGEF and PH domain containing 4)
- FIG4 (FIG4 phosphoinositide 5-phosphatase)
- GART (phosphoribosylglycinamide formyltransferase, phosphoribosylglycinamide synthetase, phosphoribosylaminoimidazole synthetase)
- GDAP1 (ganglioside induced differentiation associated protein 1)
- GJB1 (gap junction protein beta 1)
- GNB4 (G protein subunit beta 4)
- HARS1 (histidyl-tRNA synthetase 1)
- HINT1 (histidine triad nucleotide binding protein 1)
- HK1 (hexokinase 1)
- HOXD10 (homeobox D10)
- HSPB1 (heat shock protein family B (small) member 1)
- HSPB8 (heat shock protein family B (small) member 8)
- IGHMBP2 (immunoglobulin mu DNA binding protein 2)
- INF2 (inverted formin 2)
- JPH1 (junctophilin 1)
- KARS1 (lysyl-tRNA synthetase 1)
- KIF1B (kinesin family member 1B)
- KIF5A (kinesin family member 5A)
- LMNA (lamin A/C)
- LRSAM1 (leucine rich repeat and sterile alpha motif containing 1)
- MARS1 (methionyl-tRNA synthetase 1)
- MED25 (mediator complex subunit 25)
- MFN2 (mitofusin 2)
- MME (membrane metalloendopeptidase)
- MORC2 (MORC family CW-type zinc finger 2)
- MPZ (myelin protein zero)
- MT-ATP6 (mitochondrially encoded ATP synthase 6)
- MTMR2 (myotubularin related protein 2)
- NAGLU (N-acetyl-alpha-glucosaminidase)
- NDRG1 (N-myc downstream regulated 1)
- NEFH (neurofilament heavy chain)
- NEFL (neurofilament light chain)
- PLEKHG5 (pleckstrin homology and RhoGEF domain containing G5)
- PMP22 (peripheral myelin protein 22)
- PNKP (polynucleotide kinase 3'-phosphatase)
- RAB7A (RAB7A, member RAS oncogene family)
- SBF1 (SET binding factor 1)
- SBF2 (SET binding factor 2)
- SBF2-AS1 (SBF2 antisense RNA 1)
- SCO2 (synthesis of cytochrome C oxidase 2)
- SETX (senataxin)
- SH3TC2 (SH3 domain and tetratricopeptide repeats 2)
- SLA2 (Src like adaptor 2)
- SLC25A46 (solute carrier family 25 member 46)
- SPG11 (SPG11 vesicle trafficking associated, spatacsin)
- SPTLC1 (serine palmitoyltransferase long chain base subunit 1)
- SPTLC2 (serine palmitoyltransferase long chain base subunit 2)
- SURF1 (SURF1 cytochrome c oxidase assembly factor)
- TFG (trafficking from ER to golgi regulator)
- TRIM2 (tripartite motif containing 2)
- TRPV4 (transient receptor potential cation channel subfamily V member 4)
- TTN (titin)
- VCP (valosin containing protein)
- WASHC5 (WASH complex subunit 5)
- YARS1 (tyrosyl-tRNA synthetase 1)
